# abnormal kidney arcuate artery morphology

Organism: Mus musculus
Source: Mouse Genome Informatics, Mammalian Phenotype annotations of single-gene genotypes

any structural anomaly of the curved arteries at the corticomedullary border of the kidney that arise from the interlobar arteries and give rise to the interlobular arteries

Genes whose perturbation gives this phenotype (1):
- Enpp1 (ectonucleotide pyrophosphatase/phosphodiesterase 1): Enpp1<asj>/Enpp1<asj> PMID:23798568

Identifier: MP:0011315
Synonyms: abnormal arcuate artery morphology; abnormal renal arcuate artery morphology
Parent terms: is a abnormal kidney cortex artery morphology
